Set: Palmitoyl-CoA
Species: Homo sapiens
Database: Harmonizome dataset MW Enzyme Metabolite Associations
Link: https://www.kegg.jp/entry/C00154
Set type: metabolite
Association: protein-metabolite associations from low-throughput or high-throughput metabolomics studies
Measurement: association by data aggregation

Genes (20):
ACSL1, ACADVL, ELOVL6, ACSL3, DGAT1, ACOX3, ACSL4, CPT1A, CPT1B, MECR, RAPSN, ACADL, SPTLC2, PPT1, SPTLC1, ACSL5, CPT2, PIGW, ACADM, ACSL6
